# MP_CARDIAC_EDEMA

Organism: Mus musculus
Source: MSigDB 2026.2.Mm, Mammalian Phenotype Ontology

abnormal accumulation of fluid in the interstitial tissues and cavities of the body due to impaired cardiac function or congestive heart failure; usually characterized by increased venous and capillary pressures and often associated with renal sodium retention

Members (18):
Tedc2, Exoc3l4, Dync2i1, Clu, Myocd, Map3k20, Ptprb, Ift46, Fgfr2, Set, Pnpla2, Abi1, Rdh10, Tgds, Cluap1, Traf3ip1, Kctd5, Stt3b

Exact source: MP:0012270
